CA4_193, allen brain
Homo sapiens, Human Reference Atlas ASCT+B tables

Located in: hippocampal gyrus (formation)
Organ: allen brain
References: Siletti, Kimberly et al. 2022. "Transcriptomic diversity of cell types across the adult human brain." bioRxiv. https://doi.org/10.1101/2022.10.12.511898; https://doi.org/10.1101/2022.10.12.511898

Gene markers (4):
- XACT (X active specific transcript)
- SCGN (secretagogin, EF-hand calcium binding protein)
- SLC47A1 (solute carrier family 47 member 1)
- HHIP (hedgehog interacting protein)
